Organism: Homo sapiens
Source: Enrichr library TISSUES Curated 2025
Set type: genes or proteins expressed in a tissue or cell type
Resource: https://tissues.jensenlab.org/Search

Genes (1342):
AAAS, AACS, AASDHPPT, ABCB8, ABCC4, ABHD12, ABHD12B, ABHD14B, ABI3, ABLIM1, ACER3, ACMSD, ACOT4, ACOX2, ACSF2, ACSM2A, ACSM3, ACSM5, ACTR1A, ACVR1B, ADAM15, ADAR, ADM, ADM2, ADPGK,
ADRA2C, AFAP1, AGMAT, AGPAT2, AGRN, AGTR2, AGTRAP, AGXT2, AHCYL1, AHNAK2, AIF1L, AIFM1, AKAP5, AKIP1, AKR1A1, ALDH18A1, ALDH3B1, ALDH4A1, ALDH7A1, ALDH8A1, AMACR, AMOTL2, AMY2B, ANAPC13, ANAPC15,
ANK3, ANKRA2, ANKRD13C, ANP32A, ANTXR1, AOC1, AP2M1, AP2S1, APAF1, APBB2, APLN, APOBEC3G, AQP2, AQP3, AQP6, ARAF, ARF1, ARG2, ARHGAP10, ARHGAP5, ARHGEF10L, ARHGEF28, ARHGEF40, ARID4B, ARL17B,
ARL4C, ARMCX3, ARMH4, ARPP21, ARSD, ARSF, ARSL, ASB2, ASPA, ASPG, ASPM, ASS1, ATAD3C, ATG4A, ATG7, ATP12A, ATP13A1, ATP1B1, ATP2A2, ATP2A3, ATP5F1E, ATP5ME, ATP5MF, ATP5MG, ATP5PF,
ATP6AP1, ATP6AP2, ATP6V0A4, ATP6V0B, ATP6V0D2, ATP6V1A, ATP6V1B1, ATP6V1B2, ATP7A, ATRAID, AUNIP, AURKA, AVEN, AVPR2, AZIN1, B3GALNT1, BAG6, BBOX1, BBS4, BCAR3, BCL7A, BHMT, BHMT2, BICDL1, BIRC7,
BLTP2, BMPR2, BNIP1, BNIP3L, BOLA2B, BPTF, BRINP1, BRMS1L, BSND, BZW2, C1GALT1, CA12, CA7, CABIN1, CALB1, CALCOCO1, CALCOCO2, CALCR, CAP1, CAPN1, CAPZA2, CARD8, CARNS1, CASK, CASP9,
CASR, CATSPERZ, CAV2, CBX5, CC2D1A, CCDC112, CCDC134, CCDC14, CCDC178, CCDC191, CCDC198, CCM2, CCNI, CCNO, CCNQ, CCT3, CD151, CD320, CD40, CD70, CD99, CDAN1, CDCA7, CDCA8, CDCP1,
CDH17, CDH6, CDK5RAP2, CDK5RAP3, CDKN1B, CDKN2C, CELSR1, CENPS-CORT, CENPW, CEP104, CEP57, CERKL, CERS2, CFLAR, CGGBP1, CGNL1, CHAC2, CHDH, CHIA, CHMP4C, CHMP5, CHMP6, CHURC1-FNTB, CLCF1, CLCN5,
CLCNKA, CLCNKB, CLDN10, CLDN15, CLDN19, CLDN8, CLEC4E, CLIC4, CLIC5, CLK4, CLNS1A, CLPTM1, CLTRN, CMKLR1, CMTM4, CNDP2, CNN3, CNOT8, CNPPD1, CNRIP1, COBLL1, COCH, COL18A1, COL4A3, COL4A4,
COL4A5, COL4A6, COL6A1, COLEC11, COMMD1, COMMD8, COQ3, CORO1A, COTL1, COX6B1, CPSF6, CPT1C, CRCP, CRELD1, CRHBP, CRIPT, CRIPTO, CRTAP, CRYZ, CSF1, CSRNP1, CSTF2, CTBP2, CTC1, CTHRC1,
CTNS, CTSD, CTSF, CTSH, CTSV, CTXN3, CUL2, CWC15, CXCL5, CXCL8, CXXC1, CYGB, CYP27A1, CYP27B1, CYP2C8, CYP2C9, CYP4A11, CYP4A22, CYP4F2, CYP4V2, CYRIA, CYRIB, DAO, DBT, DCAF16,
DCTN5, DDAH1, DDIT4, DDTL, DDX39B, DDX54, DEFB1, DEPDC7, DFFA, DHH, DHRS12, DHRS7B, DHTKD1, DHX32, DIAPH3, DIDO1, DIS3L, DISP1, DKK3, DLAT, DMRT2, DMRTA1, DMTN, DNAH6, DNAJB12,
DNAJB6, DNAJC22, DNAJC25, DNASE1, DNM3, DNPH1, DOCK4, DOCK6, DOCK7, DOK5, DPCD, DPEP1, DPH2, DPP3, DPP4, DPY19L2, DPYS, DUSP6, DYNC1I2, DYNC2LI1, DYNLRB1, DYRK4, E2F4, EARS2, EDN2,
EFCAB7, EFHB, EFHC1, EGF, EGFL7, EGFLAM, EHBP1, EHHADH, EIF1B, EIF4G2, ELAPOR2, ELF5, ELMOD1, ELOVL1, EMILIN2, ENO1, ENPEP, EPC2, EPHB1, EPHX2, EPS8L2, ERG28, ERH, ERLEC1, ESRRA,
ESRRG, ESYT1, ETNPPL, ETV1, EVC2, EVPLL, EYA1, EZR, F2RL1, F8, FAAH2, FABP1, FAF1, FAHD1, FAM114A1, FAM151A, FAM171A1, FAM217B, FAM222B, FANCG, FARS2, FASTKD4, FAXC, FBP1, FBXL13,
FBXO11, FBXO6, FCHSD2, FEM1C, FER1L6, FGF13, FGF9, FHIP1B, FKBP14, FKBP9, FLII, FLRT3, FN3K, FN3KRP, FNDC3B, FOLR2, FOXI1, FOXP1, FPGT, FPR1, FRMD3, FSTL1, FSTL5, FTCD, FUT5,
FUT6, FXR2, FXYD2, FXYD4, FYRD1, GAL3ST1, GALNT10, GALNT11, GALNT6, GALNT9, GAPDH, GAS2, GAS6, GATB, GATM, GBA2, GC, GDE1, GDF3, GDNF, GFAP, GFER, GFPT2, GFRA1, GGCT,
GGPS1, GGT1, GGT6, GHITM, GHRL, GIGYF2, GIN1, GINS4, GK5, GLIPR1, GLIS2, GLYAT, GLYATL1, GM2A, GMPPA, GNAI2, GNL2, GNPDA2, GOLM2, GPAT3, GPATCH4, GPHN, GPR137B, GPR146, GPR17,
GPR75-ASB3, GPRASP2, GPRC6A, GPX3, GRB10, GRHL3, GRHPR, GRIK4, GRINA, GRK4, GRN, GRTP1, GRWD1, GTF2F2, GTF3C5, GTPBP4, GUCY1A1, GUCY1B1, GYPE, GYS1, HAO2, HAUS4, HAVCR1, HCAR1, HDAC8,
HDGFL2, HEATR6, HEG1, HEPACAM2, HERPUD2, HES4, HGD, HHIPL2, HHLA2, HIF3A, HIKESHI, HINT2, HKDC1, HMOX2, HNF1A, HNF4G, HNMT, HNRNPA1, HNRNPC, HOGA1, HOXD4, HOXD8, HPS3, HPS6, HPSE,
HRNR, HSD11B2, HSD17B11, HTRA2, HYAL2, HYI, ICAM1, ICE2, IDH1, IDI1, IFRD2, IGFBP3, IGSF11, IGSF8, IL10RB, IL6R, ILDR1, INSC, INSRR, INVS, IRF3, IRF5, IRS4, IRX2, ITCH,
ITGB5, ITSN1, IYD, JMJD8, KALRN, KANK4, KANSL1, KAT14, KATNAL1, KBTBD2, KCNE4, KCNH6, KCNIP2, KCNJ1, KCNJ10, KCNJ15, KCNJ16, KCNK1, KCNK10, KCNK3, KCNK5, KCNQ1, KCNS3, KCNV1, KDELR3,
KDF1, KGD4, KIAA0319L, KIF22, KIF2C, KIFC1, KIRREL1, KISS1R, KL, KLF15, KLHDC2, KLHDC7A, KLHL14, KLHL22, KLHL3, KLK1, KLRC1, KNG1, KNSTRN, KRIT1, KRT33B, KRT8, KRTCAP2, KYAT1, LACC1,
LARGE2, LBHD1, LDAH, LEO1, LFNG, LGALS9, LIMS3, LIMS4, LIN7B, LIPC, LITAF, LLPH, LMBR1L, LMF1, LMF2, LMNA, LMO2, LOC102724023, LONP1, LOXL2, LPCAT2, LRG1, LRP12, LRP2, LRP6,
LRRC2, LRRC8E, LRRN4, LSM3, LYG1, LYPD1, LYSMD3, LZIC, MAGEF1, MAIP1, MALL, MALT1, MAN1A1, MAPRE3, MARVELD1, MAT2A, MBIP, MBOAT7, MCCC1, MCCC2, MCCD1, MDH2, MDK, MEAK7, MECOM,
MED15, MED21, METRN, METTL1, MGAM, MGST3, MICU1, MICU2, MID2, MINDY4, MIOX, MITF, MKLN1, MLC1, MLH1, MLPH, MMADHC, MMP12, MMP21, MMP26, MMP7, MOCS1, MOGAT1, MORF4L1, MPPED2,
MPST, MRAP2, MRM1, MRM3, MROH7, MRPL30, MRPL49, MRPS11, MRPS30, MRPS5, MRPS6, MS4A12, MSH5, MT2A, MTARC1, MTCH1, MTFR2, MTMR14, MTREX, MTTP, MUC20, MUSK, MUTYH, MYCBP2, MYDGF,
MYO15B, MYO1E, MYO3B, NAA60, NAALADL2, NAGK, NANOS2, NAP1L2, NAPSA, NAT14, NCAM1, NCAPH, NCK1, NCLN, NCOA7, NDRG1, NDUFA12, NDUFA2, NDUFA8, NDUFC2, NDUFS1, NDUFS5, NDUFV1, NECAB1, NECAP1,
NECTIN3, NEDD4L, NEK6, NEMF, NEURL4, NF1, NFATC3, NFE2L3, NFKBIA, NGRN, NHERF2, NHLRC1, NLRP2, NME5, NMNAT3, NOAZFP, NOB1, NOL3, NOL7, NOL9, NONO, NOX4, NOX5, NOXA1, NPDC1,
NPHP4, NPHS2, NPL, NPR1, NPRL2, NPRL3, NR0B2, NR2F2, NR2F6, NR3C1, NR3C2, NRAS, NRP1, NT5C3A, NUDC, NUDCD2, NUDT16, NUGGC, NUPR1, NVL, OAT, OCIAD2, OCRL, OGDHL, OPA3,
OPCML, OPRD1, OSBP, OSR2, OSTC, OSTF1, OTUD5, OXA1L, OXCT1, P2RX4, P2RX5, P2RY2, P3H4, PAAF1, PACS1, PAFAH1B1, PAIP1, PANK4, PAQR3, PAQR5, PARD3, PARD6A, PARK7, PARP10, PARP3,
PARP6, PATJ, PAWR, PAX2, PAX8, PAXBP1, PCBD2, PCCA, PCCB, PCDHB14, PCK1, PCK2, PCSK5, PCSK6, PCSK7, PCTP, PCYOX1L, PDAP1, PDE7A, PDLIM7, PDPK1, PDZK1, PDZK1IP1, PEAK1, PEPD,
PEX2, PEX5L, PFKL, PGA4, PGA5, PGAM5, PGAP2, PGGT1B, PGM1, PGM2, PGRMC2, PHACTR2, PHACTR3, PIGP, PIP4P2, PIP5K1B, PISD, PJA1, PKHD1, PKM, PKN1, PLA2G15, PLA2R1, PLAA, PLAU,
PLCD4, PLEKHM2, PLEKHO1, PLG, PLLP, PLOD2, PLSCR1, PLVAP, PLXNA4, PM20D1, PMEPA1, PML, PMPCA, PNISR, PNKD, PNPLA1, POC1B-GALNT4, PODN, POLN, POLR1B, POLR2C, POLR2J, POLR2L, POP5, POPDC2,
PORCN, POTEF, POU5F1, POU5F1B, PPFIA2, PPFIA4, PPIL2, PPP1R9B, PPP2CB, PPP2R5D, PPT2, PQBP1, PRCP, PRICKLE1, PRICKLE3, PRKCG, PRKCI, PRMT2, PRMT6, PRMT9, PRNP, PROC, PRODH, PROM2, PRPF31,
PRR5, PRUNE1, PRUNE2, PSMB5, PSMC3, PSMD13, PSPC1, PSPH, PTGER1, PTGER3, PTGES2, PTGR1, PTH1R, PTMS, PTPMT1, PTPRA, PTPRU, PXMP2, PYROXD1, QPCTL, QPRT, QSOX1, QTMAN, RAB42, RAB6A,
RAB6C, RABAC1, RABL6, RAI1, RANBP6, RANGAP1, RAPGEF3, RARRES2, RBBP6, RBBP7, RBM25, RBMX, RBP5, RDH12, REXO2, RGL3, RGS3, RGS9BP, RHBDF2, RHCG, RHEX, RHPN2, RIBC2, RILPL2, RINL,
RITA1, RMND1, RNASE7, RNASEL, RND3, RNF186, RNF19B, RNF216, RNF24, RNF34, RNF7, RNF8, RNLS, RNPS1, RORA, RORC, RPA3, RPL14, RPL23, RPL27, RPL27A, RPL28, RPL36, RPL36AL, RPL8,
RPLP2, RPP14, RPP30, RPS16, RPS17, RPS24, RRN3, RRP1B, RTL4, RTN3, RTN4, RTTN, RUBCN, RWDD3, RXRA, S100A5, SACK1D, SAR1A, SARDH, SAV1, SC5D, SCN3A, SCNN1A, SCNN1B, SCNN1G,
SCRN3, SCTR, SCYL3, SDC1, SEC14L2, SEC63, SELENOF, SENP8, SERHL2, SERPINB7, SERTAD4, SET, SF1, SF3B2, SFTPA2, SGSH, SH3BGRL, SH3GLB1, SHISA4, SHISA5, SIGMAR1, SIRPA, SKIL, SLC10A7, SLC12A3,
SLC13A1, SLC13A2, SLC13A3, SLC14A2, SLC15A2, SLC16A4, SLC17A1, SLC17A3, SLC17A9, SLC1A5, SLC20A1, SLC22A11, SLC22A12, SLC22A13, SLC22A15, SLC22A16, SLC22A2, SLC22A3, SLC22A5, SLC22A6, SLC22A7, SLC22A8, SLC22A9, SLC23A1, SLC23A3,
SLC24A5, SLC25A1, SLC25A23, SLC25A36, SLC26A1, SLC26A6, SLC27A2, SLC28A1, SLC28A2, SLC29A3, SLC29A4, SLC2A2, SLC2A6, SLC2A9, SLC30A4, SLC30A8, SLC33A1, SLC34A1, SLC34A3, SLC35A5, SLC35B3, SLC35F6, SLC35H1, SLC36A2, SLC38A5,
SLC38A7, SLC39A1, SLC39A11, SLC39A5, SLC39A7, SLC3A1, SLC43A3, SLC47A2, SLC4A10, SLC4A11, SLC4A4, SLC4A7, SLC4A9, SLC5A10, SLC5A2, SLC60A1, SLC60A2, SLC66A1, SLC66A2, SLC6A12, SLC6A13, SLC6A18, SLC6A19, SLC6A8, SLC7A10,
SLC7A11, SLC7A13, SLC7A7, SLC7A8, SLC7A9, SLC9A1, SLC9A3, SLCO1C1, SLCO3A1, SLCO4A1, SLF2, SMAD1, SMAD2, SMARCA1, SMARCAD1, SMIM29, SMN1, SMN2, SMOX, SNAP47, SNAPC1, SNRPN, SNX10, SNX11, SNX21,
SNX24, SNX8, SNX9, SOAT2, SOX13, SP100, SP8, SPAG9, SPATA13, SPHK1, SPTLC1, SPTSSA, SRRT, SRXN1, STARD3NL, STAT3, STAU1, STC1, STC2, STEAP3, STIM2, STK40, STMN1, STMN2, STRIP2,
STX16, STX5, STXBP2, SUCNR1, SULT1A3, SULT1A4, SULT1C4, SUMO2, SUPT20H, SURF1, SVIL, SYCP2, SYMPK, SYNCRIP, SYNE1, SYNPO, TAB2, TAB3, TACR1, TAF10, TAF1A, TAFA1, TANK, TBC1D7, TBCD,
TBX3, TCEA1, TEF, TFB1M, TFDP2, TFEB, TFF1, TGFA, TGFBI, TGM2, THRA, THRB, TIGD5, TIMM8A, TIMP3, TINAG, TINAGL1, TKFC, TKT, TLE1, TLR4, TM4SF18, TMED3, TMEM106A, TMEM11,
TMEM154, TMEM161A, TMEM163, TMEM174, TMEM175, TMEM207, TMEM216, TMEM35B, TMEM38B, TMEM39A, TMEM51, TMEM52B, TMEM53, TMEM63A, TMEM9, TMSB10, TMUB1, TMX2, TNFRSF11B, TNFRSF9, TNNI1, TNRC6A, TNS2, TNS3, TOM1L1,
TOMM34, TOR1A, TOR1B, TOR3A, TP53, TPD52L2, TPM3, TPMT, TRAF3IP2, TRAK1, TRAM1, TREH, TRIB1, TRIM45, TRIM46, TRIM6-TRIM34, TRIO, TRIP6, TRIT1, TRMT2A, TRPC4, TRPM6, TRPV4, TRPV6, TSC22D1,
TSEN34, TSHZ1, TSNARE1, TSPAN13, TSPAN15, TSPAN2, TSTD1, TTC19, TTPA, TUBGCP6, TUFM, TUFT1, TVP23B, TWF2, TXNDC12, TXNDC15, TXNDC9, TYK2, UBAP1, UBASH3B, UBL5, UBR4, UCKL1, UFL1, UFM1,
UGT1A10, UGT1A9, UGT2B7, UGT3A1, ULK4, UMOD, UNC13B, UNC93B1, UPP2, UQCRFS1, USB1, USF1, USH1C, USP25, USP34, USP5, VAMP3, VAV2, VEPH1, VIL1, VIPAS39, VKORC1, VKORC1L1, VMP1, VNN2,
VPS16, VPS4A, VPS72, VSIG2, VTI1B, WAC, WARS2, WASHC2C, WDFY3, WDR24, WDR72, WDR76, WDR77, WDR81, WDR83, WFDC1, WNK4, WNT5A, WRAP53, WWC2, XPNPEP2, XRCC6, XRN1, XXYLT1, XYLB,
YBX3, YIPF5, YIPF6, ZBTB20, ZC3H11A, ZC3HAV1, ZC3HC1, ZCCHC17, ZCCHC4, ZDHHC9, ZFAND3, ZFAND6, ZFHX4, ZFP41, ZHX1, ZHX2, ZMIZ2, ZMYND10, ZNF148, ZNF213, ZNF215, ZNF219, ZNF236, ZNF326, ZNF335,
ZNF343, ZNF350, ZNF354C, ZNF365, ZNF385D, ZNF394, ZNF396, ZNF438, ZNF493, ZNF581, ZNF618, ZNF639, ZNF641, ZNF841, ZNG1A, ZSCAN26, ZYX

Gene list: KIDNEY
